Med16 (mediator complex subunit 16)
Mus musculus, RegNetwork

Targets (69):
Adipoq Alx4 Ccnd3 Cd36 Cdk19 Cdk8 Cebpa Cebpb Egr2 Ep300 Esrrb Ewsr1 Fabp4 Gata5 Hdac3 Klf4 Lep Lpl Med1 Med10 Med11 Med12 Med13 Med13l Med14
Med15 Med17 Med18 Med19 Med21 Med23 Med25 Med26 Med27 Med28 Med30 Med31 Med4 Med7 Mixl1 Ncoa3 Ncoa6 Nkd2 Pck1 Per2 Plin1 Pml Pparg Ppargc1a Rbfox2
Rxra Smarcd3 Ssbp3 Ssbp4 Tardbp Tbl1xr1 Tcf3 Tfcp2l1 Tgfb1 Tgs1 Thrap3 Tnf Tnfaip3 Trp53 Trp73 Wnt1 Wnt10b Zbtb22 Zfp64
